positive regulation of defense response to virus by host
Homo sapiens, Gene Ontology annotations

Any host process that results in the promotion of antiviral immune response mechanisms, thereby limiting viral replication.

Identifier: GO:0002230
Synonyms: positive regulation of antiviral response by host; up regulation of antiviral response by host; up-regulation of antiviral response by host; upregulation of antiviral response by host
Parent terms: is a regulation of defense response to virus by host
Aspect: biological process
Evidence codes: IBA biological aspect of ancestor; IDA direct assay; IEA electronic annotation; IGI genetic interaction; IMP mutant phenotype; ISS sequence or structural similarity

Genes annotated directly (31):
- RIGI (RNA sensor RIG-I): involved in, IMP PMID:19609254
- IL23A (interleukin 23 subunit alpha): involved in, IDA PMID:12421946; ISS; IBA; IEA
- LILRB1 (leukocyte immunoglobulin like receptor B1): involved in, IDA (occurs in dendritic cell) in interaction with taxon 11676 PMID:18398485
- ERCC6 (ERCC excision repair 6, chromatin remodeling factor): involved in, IMP PMID:22483866
- IL23R (interleukin 23 receptor): involved in, IDA PMID:12421946; ISS
- PYCARD (PYD and CARD domain containing): involved in, IEA
- TRAF3IP2 (TRAF3 interacting protein 2): involved in, IDA PMID:23066157
- TRIM6 (tripartite motif containing 6): involved in, IMP (happens during positive regulation of defense response to virus by host; occurs in epithelial cell of lung) PMID:24882218
- STAT1 (signal transducer and activator of transcription 1): involved in, IGI with PARP9, DTX3L (happens during cellular response to type II interferon; happens during cellular response to interferon-beta) PMID:26479788; IMP PMID:26479788
- PML (PML nuclear body scaffold): involved in, IMP PMID:16873256; IMP PMID:16873257
- EIF2AK4 (eukaryotic translation initiation factor 2 alpha kinase 4): involved in, ISS
- SELENOK (selenoprotein K): involved in, IEA
- PARP9 (poly(ADP-ribose) polymerase family member 9): involved in, IGI with STAT1, DTX3L (happens during cellular response to type II interferon; happens during cellular response to interferon-beta) PMID:26479788
- ZDHHC11 (zDHHC palmitoyltransferase 11): involved in, IMP PMID:29429998
- AIM2 (absent in melanoma 2): involved in, ISS; IEA
- APOBEC3F (apolipoprotein B mRNA editing enzyme catalytic subunit 3F): involved in, IDA PMID:17121840
- MAVS (mitochondrial antiviral signaling protein): involved in, IDA PMID:16127453; IMP PMID:19609254; IDA PMID:20628368; IEA
- PQBP1 (polyglutamine binding protein 1): involved in, IDA PMID:26046437
- IL12RB1 (interleukin 12 receptor subunit beta 1): involved in, IDA PMID:12421946; ISS
- ZDHHC1 (zDHHC palmitoyltransferase 1): involved in, IMP PMID:25299331
- STING1 (stimulator of interferon response cGAMP interactor 1): involved in, IMP PMID:18818105
- DTX3L (deltex E3 ubiquitin ligase 3L): involved in, IGI with STAT1, PARP9 (happens during cellular response to type II interferon; happens during cellular response to interferon-beta) PMID:26479788
- CGAS (cyclic GMP-AMP synthase): involved in, IMP PMID:23258413; IDA PMID:23929945; IDA PMID:24077100; IDA PMID:26046437; 2 more
- IL12B (interleukin 12B): involved in, IDA PMID:12421946; ISS; IEA
- TOMM70 (translocase of outer mitochondrial membrane 70): involved in, IDA PMID:20628368
- TRIM44 (TRIM family member 44): involved in, IDA PMID:23460740
- ZC3H12A (zinc finger CCCH-type containing 12A): involved in, IDA PMID:23355615
- SIN3A (SIN3 transcription regulator family member A): involved in, IMP PMID:22783022
- APOBEC3G (apolipoprotein B mRNA editing enzyme catalytic subunit 3G): involved in, IDA PMID:17121840
- HSP90AA1 (heat shock protein 90 alpha family class A member 1): involved in, IDA PMID:20628368
- TRIM22 (tripartite motif containing 22): involved in, IDA PMID:36159777
